Phenotype: Incoordination
Species: Homo sapiens
Database: Human Phenotype Ontology gene annotations
Description: A deficit in coordination of muscle movements. Coordination is defined as the orchestrated movement of multiple body parts as required to accomplish intended actions, like walking.
Identifier: HP:0002311
Synonyms: Difficulties in coordination; Incoordination of limb movements; Limb incoordination; Poor coordination; Poor motor coordination
Parent terms: is a Abnormality of coordination
Child terms with annotated genes: Poor fine motor coordination (73); Poor gross motor coordination (23); Poor hand-eye coordination (6)

Genes with this phenotype in their diseases (115):
- AASS (aminoadipate-semialdehyde synthase): Hyperlysinemia (ORPHA:2203, occasional)
- ABCA2 (ATP binding cassette subfamily A member 2): intellectual developmental disorder with poor growth and with or without seizures or ataxia (OMIM:618808, 2/2)
- ABCD1 (ATP binding cassette subfamily D member 1): adrenoleukodystrophy (OMIM:300100)
- ADGRV1 (adhesion G protein-coupled receptor V1): Genetic epilepsy with febrile seizure plus (ORPHA:36387, occasional)
- AFF2 (ALF transcription elongation factor 2): FRAXE intellectual disability (OMIM:309548, 1/4)
- ALMS1 (ALMS1 centrosome and basal body associated protein): Alström syndrome (ORPHA:64, occasional)
- APC2 (APC regulator of Wnt signaling pathway 2): Sotos syndrome (ORPHA:821, occasional)
- ARL6 (ARF like GTPase 6): Bardet-Biedl syndrome 1 (OMIM:209900)
- ATP1A3 (ATPase Na+/K+ transporting subunit alpha 3): cerebellar ataxia-areflexia-pes cavus-optic atrophy-sensorineural hearing loss syndrome (OMIM:601338, 2/11)
- ATP7B (ATPase copper transporting beta): Wilson disease (OMIM:277900)
- ATP9A (ATPase phospholipid transporting 9A): neurodevelopmental disorder with poor growth and behavioral abnormalities (OMIM:620242, 3/3)
- ATXN10 (ataxin 10): spinocerebellar ataxia type 10 (OMIM:603516)
- ATXN8 (ataxin 8): spinocerebellar ataxia type 8 (OMIM:608768)
- ATXN8OS (ATXN8 opposite strand lncRNA): spinocerebellar ataxia type 8 (OMIM:608768)
- BBS1 (Bardet-Biedl syndrome 1): Bardet-Biedl syndrome 1 (OMIM:209900)
- BMPR1B (bone morphogenetic protein receptor type 1B): brachydactyly type A1D (OMIM:616849)
- BSCL2 (BSCL2 lipid droplet biogenesis associated, seipin): Progressive encephalopathy-severe neurodegeneration-lipodystrophy syndrome (ORPHA:363400, frequent)
- CACNA1A (calcium voltage-gated channel subunit alpha1 A): spinocerebellar ataxia type 6 (OMIM:183086, 2/5); Spinocerebellar ataxia type 6 (ORPHA:98758, very frequent)
- CARS1 (cysteinyl-tRNA synthetase 1): microcephaly, developmental delay, and brittle hair syndrome (OMIM:618891, 1/4)
- CCDC28B (coiled-coil domain containing 28B): Bardet-Biedl syndrome 1 (OMIM:209900)
- CDC42BPB (CDC42 binding protein kinase beta): Chilton-Okur-Chung neurodevelopmental syndrome (OMIM:619841, 1/14)
- CHAMP1 (chromosome alignment maintaining phosphoprotein 1): neurodevelopmental disorder with hypotonia, impaired language, and dysmorphic features (OMIM:616579, 1/2)
- CPA6 (carboxypeptidase A6): Genetic epilepsy with febrile seizure plus (ORPHA:36387, occasional)
- CPLX1 (complexin 1): Myoclonic epilepsy of infancy (ORPHA:86909, frequent)
- CREBBP (CREB binding lysine acetyltransferase): Rubinstein-Taybi syndrome due to CREBBP mutations (OMIM:180849, 11/11)
- DYRK1A (dual specificity tyrosine phosphorylation regulated kinase 1A): DYRK1A-related intellectual disability syndrome (OMIM:614104, 6/9)
- EED (embryonic ectoderm development): Cohen-Gibson syndrome (OMIM:617561)
- EEF1A2 (eukaryotic translation elongation factor 1 alpha 2): developmental and epileptic encephalopathy, 33 (OMIM:616409, 1/1)
- EEF2 (eukaryotic translation elongation factor 2): spinocerebellar ataxia type 26 (OMIM:609306)
- ELN (elastin): Williams-Beuren syndrome (OMIM:194050, 15/20)
- ELP1 (elongator acetyltransferase complex subunit 1): Riley-Day syndrome (OMIM:223900)
- EP300 (EP300 lysine acetyltransferase): Rubinstein-Taybi syndrome due to CREBBP mutations (OMIM:180849, 11/11)
- ERCC4 (ERCC excision repair 4, endonuclease catalytic subunit): XFE progeroid syndrome (OMIM:610965, 1/1)
- FGF13 (fibroblast growth factor 13): Genetic epilepsy with febrile seizure plus (ORPHA:36387, occasional)
- FXN (frataxin): Friedreich ataxia 2 (OMIM:601992)
- GABRA1 (gamma-aminobutyric acid type A receptor subunit alpha1): Dravet syndrome (ORPHA:33069, occasional)
- GABRD (gamma-aminobutyric acid type A receptor subunit delta): Genetic epilepsy with febrile seizure plus (ORPHA:36387, occasional)
- GABRG2 (gamma-aminobutyric acid type A receptor subunit gamma2): Genetic epilepsy with febrile seizure plus (ORPHA:36387, occasional); Dravet syndrome (ORPHA:33069, occasional)
- GALT (galactose-1-phosphate uridylyltransferase): Classic galactosemia (ORPHA:79239, occasional)
- GCDH (glutaryl-CoA dehydrogenase): Glutaryl-CoA dehydrogenase deficiency (ORPHA:25, frequent)
- GCH1 (GTP cyclohydrolase 1): dystonia 5 (OMIM:128230, 2/4)
- GJB1 (gap junction protein beta 1): Charcot-Marie-Tooth disease X-linked dominant 1 (OMIM:302800, occasional)
- GRID2 (glutamate ionotropic receptor delta type subunit 2): autosomal recessive spinocerebellar ataxia 18 (OMIM:616204, 3/3)
- HCN1 (hyperpolarization activated cyclic nucleotide gated potassium channel 1): Genetic epilepsy with febrile seizure plus (ORPHA:36387, occasional)
- HEXB (hexosaminidase subunit beta): Sandhoff disease, juvenile form (ORPHA:309162, frequent)
- HLA-DQB1 (major histocompatibility complex, class II, DQ beta 1): multiple sclerosis (OMIM:126200)
- HLA-DRB1 (major histocompatibility complex, class II, DR beta 1): multiple sclerosis (OMIM:126200)
- HSD17B10 (hydroxysteroid 17-beta dehydrogenase 10): HSD10 disease, infantile type (ORPHA:391428, occasional)
- HUWE1 (HECT, UBA and WWE domain containing E3 ubiquitin protein ligase 1): intellectual developmental disorder, X-linked, syndromic, Turner type (OMIM:309590)
- JPH1 (junctophilin 1): congenital myopathy 25 (OMIM:620964, 1/1)
- KCNA1 (potassium voltage-gated channel subfamily A member 1): episodic ataxia type 1 (OMIM:160120); Episodic ataxia type 1 (ORPHA:37612, very frequent)
- KCND3 (potassium voltage-gated channel subfamily D member 3): Spinocerebellar ataxia type 19/22 (ORPHA:98772, occasional)
- LMBRD1 (LMBR1 domain containing 1): methylmalonic aciduria and homocystinuria type cblF (OMIM:277380)
- LRRC7 (leucine rich repeat containing 7): autosomal dominant intellectual developmental disorder 77 (OMIM:621415, 1/1)
- LYST (lysosomal trafficking regulator): Attenuated Chédiak-Higashi syndrome (ORPHA:352723, occasional)
- LZTFL1 (leucine zipper transcription factor like 1): Bardet-Biedl syndrome 17 (OMIM:615994, 1/2)
- MCCC1 (methylcrotonyl-CoA carboxylase subunit 1): 3-methylcrotonyl-CoA carboxylase 1 deficiency (OMIM:210200, 1/1)
- MED13L (mediator complex subunit 13L): Developmental delay-facial dysmorphism syndrome due to MED13L deficiency (ORPHA:369891, occasional)
- MLXIPL (MLX interacting protein like): Williams-Beuren syndrome (OMIM:194050, 15/20)
- MORC2 (MORC family CW-type zinc finger 2): Charcot-Marie-Tooth disease axonal type 2Z (OMIM:616688, 1/4)
- MPV17 (mitochondrial inner membrane protein MPV17): mitochondrial DNA depletion syndrome 6 (hepatocerebral type) (OMIM:256810, 1/1)
- MSL2 (MSL complex subunit 2): Karayol-Borroto-Haghshenas neurodevelopmental syndrome (OMIM:620985, 1/1)
- MTFMT (mitochondrial methionyl-tRNA formyltransferase): combined oxidative phosphorylation defect type 15 (OMIM:614947, 1/3)
- MTHFR (methylenetetrahydrofolate reductase): homocystinuria due to methylene tetrahydrofolate reductase deficiency (OMIM:236250)
- MTR (5-methyltetrahydrofolate-homocysteine methyltransferase): methylcobalamin deficiency type cblG (OMIM:250940)
- NAA20 (N-alpha-acetyltransferase 20, NatB catalytic subunit): intellectual developmental disorder, autosomal recessive 73 (OMIM:619717, 1/5)
- NADK2 (NAD kinase 2, mitochondrial): progressive encephalopathy with leukodystrophy due to DECR deficiency (OMIM:616034, 1/1)
- NIPA1 (NIPA magnesium transporter 1): 15q11.2 microdeletion syndrome (ORPHA:261183, occasional)
- NIPA2 (NIPA magnesium transporter 2): 15q11.2 microdeletion syndrome (ORPHA:261183, occasional)
- NKX2-1 (NK2 homeobox 1): Brain-lung-thyroid syndrome (ORPHA:209905, occasional)
- NOP56 (NOP56 ribonucleoprotein): spinocerebellar ataxia type 36 (OMIM:614153)
- NSD1 (nuclear receptor binding SET domain protein 1): Sotos syndrome (ORPHA:821, occasional); Sotos syndrome (OMIM:117550)
- PANK2 (pantothenate kinase 2): pantothenate kinase-associated neurodegeneration (OMIM:234200, 1/1)
- PCDH19 (protocadherin 19): Dravet syndrome (ORPHA:33069, occasional)
- PDE2A (phosphodiesterase 2A): intellectual developmental disorder with paroxysmal dyskinesia or seizures (OMIM:619150, 1/1)
- PMPCA (peptidase, mitochondrial processing subunit alpha): autosomal recessive spinocerebellar ataxia 2 (OMIM:213200); Autosomal recessive cerebelloparenchymal disorder type 3 (ORPHA:1170, frequent)
- POGZ (pogo transposable element derived with ZNF domain): White-Sutton syndrome (ORPHA:468678, very rare)
- PPP2R5C (protein phosphatase 2 regulatory subunit B'gamma): Houge-Janssens syndrome 4 (OMIM:621185, 2/2)
- PRNP (prion protein (Kanno blood group)): Huntington disease-like 1 (OMIM:603218); Huntington disease-like 1 (ORPHA:157941, occasional)
- PRRT2 (proline rich transmembrane protein 2): Genetic epilepsy with febrile seizure plus (ORPHA:36387, occasional)
- RDH11 (retinol dehydrogenase 11): Retinitis pigmentosa-juvenile cataract-short stature-intellectual disability syndrome (ORPHA:436245, frequent)
- RFC4 (replication factor C subunit 4): Morimoto-Ryu-Malicdan neuromuscular syndrome (OMIM:621010, 2/3)
- RNU2-2 (RNA, U2 small nuclear 2): developmental and epileptic encephalopathy 119 (OMIM:621304, 1/1)
- RORA (RAR related orphan receptor A): intellectual developmental disorder with or without epilepsy or cerebellar ataxia (OMIM:618060, 2/13)
- RPIA (ribose 5-phosphate isomerase A): ribose-5-P isomerase deficiency (OMIM:608611, 1/1)
- RRP12 (ribosomal RNA processing 12 homolog): Idiopathic Basal Ganglia Calcification 11 (OMIM:621452, 1/1)
- SCN1A (sodium voltage-gated channel alpha subunit 1): Genetic epilepsy with febrile seizure plus (ORPHA:36387, occasional); Dravet syndrome (ORPHA:33069, occasional)
- SCN1B (sodium voltage-gated channel beta subunit 1): Genetic epilepsy with febrile seizure plus (ORPHA:36387, occasional); Dravet syndrome (ORPHA:33069, occasional)
- SCN2A (sodium voltage-gated channel alpha subunit 2): Genetic epilepsy with febrile seizure plus (ORPHA:36387, occasional); Dravet syndrome (ORPHA:33069, occasional)
- SCN8A (sodium voltage-gated channel alpha subunit 8): Myoclonic epilepsy of infancy (ORPHA:86909, frequent)
- SCN9A (sodium voltage-gated channel alpha subunit 9): Genetic epilepsy with febrile seizure plus (ORPHA:36387, occasional); Dravet syndrome (ORPHA:33069, occasional)
- SET (SET nuclear proto-oncogene): intellectual developmental disorder, autosomal dominant 58 (OMIM:618106, 1/5)
- SIM1 (SIM bHLH transcription factor 1): 6q16 microdeletion syndrome (ORPHA:171829, occasional)
- SIN3A (SIN3 transcription regulator family member A): chromosome 15q24 deletion syndrome (OMIM:613406, 1/1)
- SLC18A2 (solute carrier family 18 member A2): brain dopamine-serotonin vesicular transport disease (OMIM:618049, 1/1)
- SLC25A15 (solute carrier family 25 member 15): Hyperornithinemia-hyperammonemia-homocitrullinuria syndrome (ORPHA:415, frequent); ornithine translocase deficiency (OMIM:238970)
- SLC32A1 (solute carrier family 32 member 1): Genetic epilepsy with febrile seizure plus (ORPHA:36387, occasional)
- SPG21 (SPG21 abhydrolase domain containing, maspardin): mast syndrome (OMIM:248900)
- SPG7 (SPG7 matrix AAA peptidase subunit, paraplegin): Primary lateral sclerosis (ORPHA:35689, frequent)
- SPTBN2 (spectrin beta, non-erythrocytic 2): spinocerebellar ataxia type 5 (OMIM:600224); Spinocerebellar ataxia type 5 (ORPHA:98766, very frequent)
- STX1B (syntaxin 1B): Genetic epilepsy with febrile seizure plus (ORPHA:36387, occasional)
- SYNGAP1 (synaptic Ras GTPase activating protein 1): SYNGAP1-related developmental and epileptic encephalopathy (ORPHA:544254, frequent)
- TANGO2 (transport and golgi organization 2 homolog): Recurrent metabolic encephalomyopathic crises-rhabdomyolysis-cardiac arrhythmia-intellectual disability syndrome (ORPHA:480864, frequent); recurrent metabolic encephalomyopathic crises-rhabdomyolysis-cardiac arrhythmia-intellectual disability syndrome (OMIM:616878)
- TBC1D23 (TBC1 domain family member 23): pontocerebellar hypoplasia, type 11 (OMIM:617695)
- TBC1D24 (TBC1 domain family member 24): Myoclonic epilepsy of infancy (ORPHA:86909, frequent)
- TCF20 (transcription factor 20): developmental delay with variable intellectual impairment and behavioral abnormalities (OMIM:618430)
- TCF4 (transcription factor 4): Pitt-Hopkins syndrome (OMIM:610954)
- TGM6 (transglutaminase 6): spinocerebellar ataxia type 35 (OMIM:613908)
- TINF2 (TERF1 interacting nuclear factor 2): Revesz syndrome (OMIM:268130, 1/1)
- TPR (translocated promoter region, nuclear basket protein): intellectual developmental disorder, autosomal recessive 79 (OMIM:620393, 1/2)
- TTC19 (tetratricopeptide repeat domain 19): mitochondrial complex III deficiency nuclear type 2 (OMIM:615157, 1/4)
- TUBG1 (tubulin gamma 1): 15q11.2 microdeletion syndrome (ORPHA:261183, occasional)
- TXN2 (thioredoxin 2): Combined oxidative phosphorylation defect type 29 (ORPHA:478029, very frequent)
- VPS13A (vacuolar protein sorting 13 homolog A): Choreoacanthocytosis (ORPHA:2388, frequent)
- YWHAG (tyrosine 3-monooxygenase/tryptophan 5-monooxygenase activation protein gamma): developmental and epileptic encephalopathy, 56 (OMIM:617665, 1/4)

Further genes annotated to more specific terms (65):
- MAGEL2 (MAGE family member L2)
- TPM2 (tropomyosin 2)
- GMPPB (GDP-mannose pyrophosphorylase B)
- GNE (glucosamine (UDP-N-acetyl)-2-epimerase/N-acetylmannosamine kinase)
- CXCR4 (C-X-C motif chemokine receptor 4)
- RAI1 (retinoic acid induced 1)
- GNB5 (G protein subunit beta 5)
- KCNQ2 (potassium voltage-gated channel subfamily Q member 2)
- DLK1 (delta like non-canonical Notch ligand 1)
- DCX (doublecortin)
- DMPK (DM1 protein kinase)
- LARGE1 (LARGE xylosyl- and glucuronyltransferase 1)
- CAMTA1 (calmodulin binding transcription activator 1)
- POMT1 (protein O-mannosyltransferase 1)
- SNHG14 (small nucleolar RNA host gene 14)
- ZEB2 (zinc finger E-box binding homeobox 2)
- SLC30A10 (solute carrier family 30 member 10)
- MFN2 (mitofusin 2)
- EZH2 (enhancer of zeste 2 polycomb repressive complex 2 subunit)
- KDM6B (lysine demethylase 6B)
- TPM3 (tropomyosin 3)
- CUX1 (cut like homeobox 1)
- FMR1 (fragile X messenger ribonucleoprotein 1)
- NTN1 (netrin 1)
- MKRN3-AS1 (MKRN3 antisense RNA 1)
- RTL1 (retrotransposon Gag like 1)
- NPAP1 (nuclear pore associated protein 1)
- SLC6A8 (solute carrier family 6 member 8)
- FOCAD (focadhesin)
- KLHL41 (kelch like family member 41)
- PWAR1 (Prader Willi/Angelman region RNA 1)
- PDHX (pyruvate dehydrogenase complex component X)
- THG1L (tRNA-histidine guanylyltransferase 1 like)
- EBF3 (EBF transcription factor 3)
- RNU12 (RNA, U12 small nuclear)
- ACTA1 (actin alpha 1, skeletal muscle)
- MTRFR (mitochondrial translation release factor in rescue)
- DARS2 (aspartyl-tRNA synthetase 2, mitochondrial)
- DCC (DCC netrin 1 receptor)
- PIEZO2 (piezo type mechanosensitive ion channel component 2)
- GDAP1 (ganglioside induced differentiation associated protein 1)
- POMT2 (protein O-mannosyltransferase 2)
- DNAL4 (dynein axonemal light chain 4)
- VCP (valosin containing protein)
- HTT (huntingtin)
- FBXO22 (F-box protein 22)
- MYPN (myopalladin)
- RNF168 (ring finger protein 168)
- TRANK1 (tetratricopeptide repeat and ankyrin repeat containing 1)
- FKRP (fukutin related protein)
- SLC9A6 (solute carrier family 9 member A6)
- MMACHC (metabolism of cobalamin associated C)
- KBTBD13 (kelch repeat and BTB domain containing 13)
- RAD51 (RAD51 recombinase)
- MKRN3 (makorin ring finger protein 3)
- NEB (nebulin)
- SNORD115-1 (small nucleolar RNA, C/D box 115-1)
- SNORD116-1 (small nucleolar RNA, C/D box 116-1)
- SLC2A3 (solute carrier family 2 member 3)
- MEG3 (maternally expressed 3)
- HERC2 (HECT and RLD domain containing E3 ubiquitin protein ligase 2)
- PWRN1 (Prader-Willi region non-protein coding RNA 1)
- SBF2 (SET binding factor 2)
- PPP2R2B (protein phosphatase 2 regulatory subunit Bbeta)
- FOXP2 (forkhead box P2)
